positive regulation of developmental process
Caenorhabditis elegans, Gene Ontology annotations

Any process that activates or increases the rate or extent of development, the biological process whose specific outcome is the progression of an organism over time from an initial condition (e.g. a zygote, or a young adult) to a later condition (e.g. a multicellular animal or an aged adult).

Identifier: GO:0051094
Synonyms: up regulation of developmental process; up-regulation of developmental process; upregulation of developmental process
Parent terms: is a positive regulation of biological process; is a regulation of developmental process
Regulates: positively regulates developmental process
Child terms with annotated genes: positive regulation of mitochondrial fusion (1); positive regulation of embryonic development (21); positive regulation of vulval development (39); positive regulation of cell differentiation (73); positive regulation of post-embryonic development (20); positive regulation of developmental growth (68); positive regulation of nervous system development (38); positive regulation of neuron projection regeneration (23); positive regulation of mitochondrial fission (6); positive regulation of nematode male tail tip morphogenesis (34); positive regulation of animal organ morphogenesis (1); positive regulation of dendrite development (1); positive regulation of apoptotic process involved in development (14); positive regulation of morphogenesis of an epithelium (1); positive regulation of dauer entry (3); positive regulation of gonad development (9)
Aspect: biological process
Evidence codes: IEA electronic annotation; IMP mutant phenotype

Genes annotated directly (4):
- clk-1 (NADPH-dependent 3-demethoxyubiquinone 3-hydroxylase, mitochondrial): involved in, IMP PMID:14517217
- blmp-1 (B lymphocyte-induced maturation protein 1 homolog): involved in, IEA
- zag-1 (Zinc finger E-box-binding homeobox protein zag-1): involved in, IEA
- pat-3 (Integrin beta pat-3): involved in, IEA

Further genes annotated to more specific terms (262):
ZK353.9, ets-4, cpna-1, egl-26, unc-112, fog-3, inx-13, sos-1, isw-1, npp-3, daf-12, nfya-1, pmk-3, daf-4, tsp-14, sma-9, pat-2, ubc-12, ced-9, unc-89, puf-5, gld-3, mnr-1, spc-1, sig-7,
mag-1, unc-6, chs-2, crh-2, dss-1, tns-1, daf-2, pab-1, cebp-1, clr-1, kin-1, sma-10, lin-39, sma-4, unc-40, mab-3, nob-1, sma-6, mac-1, vab-23, umps-1, mff-2, svh-2, rpa-1, daf-16,
plx-2, daf-10, hsf-1, oma-2, rmif-2, phip-1, cdk-11.1, lin-12, unc-97, nac-2, mkk-4, lrp-1, dhs-28, daf-5, rgl-1, ima-3, rcan-1, csp-1, plk-1, tsp-21, svh-11, ppm-2, sma-3, osm-3, inx-12,
sma-1, riok-1, cnnm-5, aex-5, csp-2, egl-3, ttx-3, bckd-1B, lin-41, rpm-1, sam-4, C16C2.4, unc-52, ceh-34, pink-1, phb-2, unc-26, cye-1, sur-6, cnnm-3, egl-21, arl-1, sma-2, csp-3, hst-2,
dre-1, let-60, adt-2, ptp-2, lag-1, che-3, ced-3, sem-2, nfki-1, daf-18, epg-8, tub-1, let-23, php-3, smo-1, elac-2, phb-1, cdt-1, unc-104, sqv-3, slx-1, atx-2, ksr-1, hnd-1, unc-13,
imp-2, ral-1, dmd-3, lin-3, mix-1, eya-1, rnp-4, cdk-5, dpy-18, cnnm-4, simr-1, tsp-12, shc-1, fsn-1, dpy-1, laf-1, casy-1, lin-2, nhx-2, hse-5, sqv-5, pgam-5, rmh-1, let-381, ced-7,
aak-2, pde-2, rme-8, vha-12, hlh-1, rnp-1, dep-1, teg-1, sys-1, sma-5, nhr-25, ced-1, cnnm-2, swsn-1, lin-35, fozi-1, ztf-11, unc-53, rom-1, raga-1, let-765, dbl-1, mab-5, ddr-1, daf-22,
lit-1, pat-6, fog-2, lip-1, daf-6, xpf-1, cdk-11.2, mus-81, dbt-1, gale-1, ldb-1, fem-3, pept-1, ced-4, egl-1, cdc-42, tpa-1, ceh-20, abcx-1, dma-1, Y47G6A.5, bli-4, nsun-1, wht-5, drag-1,
mlk-1, smc-4, vha-19, gld-1, cnnm-1, unc-22, faah-1, vav-1, lin-11, pam-1, spg-7, mff-1, oma-1, exc-14, bub-1, mls-2, dpy-11, par-4, ptl-1, unc-10, unc-15, rig-6, ran-3, gsa-1, dlk-1,
ced-6, hlh-6, kpc-1, unc-44, ddr-2, unc-5, svh-1, mek-1, let-653, ZK930.2, bar-1, unc-120, pdi-3, egl-18, wdr-23, pop-1, daf-3, lin-10, grdn-1, lin-44, vab-3, egl-8, F11C1.7, vbh-1, src-1,
nmy-2, emb-9, pqm-1, ndk-1, unc-116, cdf-1, pat-4, mak-2, ksr-2, lin-7, kin-29, clp-1
